presynaptic periactive zone
Caenorhabditis elegans, Gene Ontology annotations

A region that surrounds the active zone of the presynaptic plasma membrane, and is specialized for the control of synaptic development.

Identifier: GO:0036062
Synonyms: periactive zone; pre-synaptic periactive zone
Parent terms: is a synaptic membrane; part of presynaptic membrane
Aspect: cellular component
Evidence codes: IDA direct assay

Genes annotated directly (6):
- sphk-1 (Sphingosine kinase 1): located in, IDA (part of cholinergic neuron) PMID:22588719
- snn-1 (ATP-grasp domain-containing protein): located in, IDA PMID:16049479
- wsp-1 (CRIB domain-containing protein): located in, IDA PMID:20501656
- apa-2 (AP-2 complex subunit alpha): located in, IDA PMID:22588719
- nab-1 (Neurabin-1): located in, IDA PMID:16049479
- rpm-1 (E3 ubiquitin-protein ligase rpm-1): located in, IDA PMID:18224716
